Organism: Homo sapiens
Source: ChEA3 tissue library, circulatory
Content: genes co-expressed with the factor in samples of this tissue

Co-expressed genes (300):
MRPL40P1, RP11-589N15.1, RP11-790I12.6, SETP7, MTCO2P33, LAIR2, RP11-141C7.5, TRAJ4, GARIN4, PTP4A1P5, RP11-618I10.3, TMPOP1, RP11-704M14.2, TMPRSS11CP, RP11-164O23.5, ZAR1L, H2BC2P, EFCAB14P1, FOXE1, TRAV5, RP11-63A23.2, RP11-622A1.1, SMIM11P1, RPSAP73, CTD-2200P10.3,
FCGR1CP, RP11-178C3.1, GPR55, NDUFB9P1, RP11-158I9.1, RP11-791G16.5, SULT6B1, SUGT1P2, CYCSP1, RP3-477M7.5, RPL37P10, MYBPC2, OR10AA1P, HIGD1AP14, CYCSP44, GOLGA8F, RP11-834C11.12, CTD-2647E9.1, GS1-115M3.4, CTD-2057J6.2, DPPA5P1, TPSD1, SSX5, AC004920.2, RP11-190C22.1,
RPL31P9, RPS29P12, RPL17P11, AGGF1P6, C1DP4, EIF4E2P2, AC074338.4, FRMD8P1, GPATCH11P1, EMX1, RP11-829H16.1, NRN1L, RPL39P28, HIGD1AP3, TMEM114, CTD-2006C1.13, TMPRSS11A, CYCSP43, BAAT, GPR19, C1GALT1P1, C19orf38, FADS2B, RP11-331H13.1, NDUFS5P3,
HMGB3P18, CTD-2309H9.4, RP6-22P16.1, MRPS18CP4, KLF3P1, RP11-14K2.1, KLF2P1, RP11-366M4.17, GFI1, OR4F13P, RPL21P24, RP11-102M11.1, HMGN2P9, RP11-561N12.2, TRBJ2-1, XTBD1P2, CTD-2353N24.1, RP11-156G14.6, RPL13AP, CYCSP30, RPL37P1, CCL8, CPA3, RP11-68I18.2, HMGN2P34,
RP11-420K14.1, ITIH4, RPS19P1, FCF1P7, CLPS, AC092651.1, AC009362.2, CRLF2, TRAJ32, SH3GL3, OR2T11, RP11-402P6.6, AC007325.1, RPL37P2, CTC-470C15.1, SMIM35, CNBD2, RP11-1217F2.1, ZNF735, FOXH1, RPS26P43, RPL39P33, GOLGA8G, CYCSP28, RPS19P3,
RP4-799P18.5, CTC-398G3.1, AGGF1P9, RP11-446P9.1, DIRC3, SDR42E2, RP13-198D9.4, SKAP1, FAM238A, CTD-2509G16.1, NDUFB4P12, RP13-444K19.1, RPL21P122, RPS15AP1, NEURL1, RPL31P12, AL132640.1, HCG4P11, HIGD1AP12, EIF3KP3, RPL30P11, MTCO3P8, AOC1, FFAR1, EIF1P1,
RP11-268I9.4, ILDR1, RPS15AP18, RPL31P7, AC025750.5, LGALS7B, RP11-820K3.3, RP5-1174J21.1, HMGN2P24, NCF1B, SNRPEP5, RP11-366M4.15, WNT10B, HMGB1P19, RP11-410C4.1, CICP12, CTD-2299I21.1, RP1-273G13.2, CYB5AP4, CEACAM4, ASGR2, H3P36, RNF43, RP5-882O7.1, POLR3GP1,
CST5, UBE2V1P3, RP11-174N3.4, RP5-1118D24.2, RP11-1094M14.7, RPL18AP15, AF241726.2, TCHH, RP4-814D15.2, RPL23AP16, IFITM8P, AC007389.2, GZMA, C1DP2, FAM133CP, TRAJ50, RP11-973N13.5, SLC18A2, AC006042.8, ZNF17, RPL35P6, RPL23AP38, RP11-480N24.4, ARL6IP1P2, TERB1,
CYP21A2, C1DP3, SYTL3, FAM178B, SLC39A5, ZNF569, SRRM1P3, AL049794.1, RP11-457M11.6, MED28P4, CTD-3066C23.1, EIF4A1P12, RP11-388B24.4, TTLL10, RP11-699A7.1, TMSB4XP2, AC108059.2, TEKT3, FTH1P22, AC068044.1, AURKAP1, RP11-214O14.1, RP5-875O13.6, RPS20P1, LAMTOR3P2,
RP11-78H18.2, RPL31P28, RPS17P14, ZNF679, PCDHB15, LYSMD2, RPS27P20, GPR42, A1CF, EIF1P6, RP5-828K20.1, RP11-15P13.1, TRGV4, RP11-3K24.2, FAT2, RP11-158D2.1, FUT3, MS4A2, AC007906.1, BIK, RP11-10F11.4, IL2, PAEP, CHMP4BP1, ATP5MKP1,
BP-2168N6.3, AL355480.4, WNT10A, RP5-1099D15.1, ZMYND15, AC007679.4, CYCSP20, RP11-302F12.4, NDUFB9P2, ATP5PDP2, RP11-443I9.1, BNIP3P1, AC098831.4, CH17-385C13.2, CLNK, CFHR4, HMGN2P30, PCDHB10, RPL34P18, HMGN2P10, AC093142.2, RPL31P35, RPS15AP17, MIA, RPL23AP19,
HMGN2P3, RPS15AP9, FBXO16, LINC03040, ZDHHC11B, RP11-76H14.2, MORF4L1P5, AC005229.5, FASLG, MIOX, RP11-96L14.7, NIFKP1, NEU4, ELOCP29, ZNF582, RASAL1, RP11-640N20.9, MTND1P27, PNRC2P1, CIRSR, ELOCP33, RP11-402J6.3, AC139085.2, RP11-142L4.2, RP11-810O3.2

Transcription factor: BARX1 (BARX homeobox 1)
